# CDYL

Organism: Homo sapiens
Source: miEAA, NPInter mature

microRNAs (57):
- hsa-miR-1283
- hsa-miR-200c-3p
- hsa-miR-548g-3p
- hsa-miR-518d-3p
- hsa-miR-603
- hsa-miR-577
- hsa-miR-509-3-5p
- hsa-miR-506-3p
- hsa-miR-519a-3p
- hsa-miR-449c-3p
- hsa-miR-888-3p
- hsa-miR-186-3p
- hsa-miR-548e-3p
- hsa-miR-200b-3p
- hsa-miR-548o-3p
- hsa-miR-1323
- hsa-miR-34b-3p
- hsa-miR-4263
- hsa-miR-548a-3p
- hsa-miR-520c-3p
- hsa-miR-429
- hsa-miR-4277
- hsa-miR-340-3p
- hsa-miR-523-3p
- hsa-miR-3154
- hsa-miR-124-3p
- hsa-miR-520d-3p
- hsa-miR-582-3p
- hsa-miR-217-5p
- hsa-miR-519c-3p
- hsa-miR-524-3p
- hsa-miR-223-3p
- hsa-miR-940
- hsa-miR-2278
- hsa-miR-3167
- hsa-miR-323a-3p
- hsa-miR-555
- hsa-miR-509-3p
- hsa-miR-486-3p
- hsa-miR-493-3p
- hsa-miR-526a-5p
- hsa-miR-1827
- hsa-miR-548x-3p
- hsa-miR-518f-3p
- hsa-miR-1183
- hsa-miR-522-3p
- hsa-miR-29b-2-5p
- hsa-miR-548f-3p
- hsa-miR-29a-3p
- hsa-miR-548c-3p
- hsa-miR-876-3p
- hsa-miR-140-3p
- hsa-miR-1204
- hsa-miR-519b-3p
- hsa-miR-3168
- hsa-miR-3179
- hsa-miR-518e-3p
